Disease: familial hyperlipidemia
Species: Danio rerio
Database: Alliance of Genome Resources disease annotations
Description: A lipid metabolism disease that is characterized by elevated levels of lipids in the blood.
Identifier: DOID:1168
Synonyms: familial hyperlipoproteinemia; hyperlipemia; hyperlipemias; hyperlipidaemia; hyperlipidemia; lipemia
Parent terms: is a lipid metabolism disorder; is a Dyslipidemias
Child terms with annotated genes: glycogen storage disease IX (5); familial chylomicronemia syndrome (3); hyperlipoproteinemia type V (3); familial combined hyperlipidemia (17); Hypercholesterolemia (26); Hypertriglyceridemia (4); Hyperlipoproteinemias (30)
Evidence codes: IEA electronic annotation; TAS traceable author statement

Associated genes (145):
- abca1a (ATP binding cassette subfamily A member 1a): marker via orthology, IEA based on Abca1 (Rno)
- abcb4 (ATP binding cassette subfamily B member 4): implicated via orthology, IEA based on ABCB1 (Hsa)
- abcg8 (ATP binding cassette subfamily G member 8): implicated via orthology, IEA based on ABCG8 (Hsa)
- acaca (acetyl-CoA carboxylase alpha): marker via orthology, IEA based on Acaca (Rno)
- acacb (acetyl-CoA carboxylase beta): marker via orthology, IEA based on Acacb (Rno)
- acot21 (acyl-CoA thioesterase 21): implicated via orthology, IEA based on Acot1 (Rno)
- acot22 (acyl-CoA thioesterase 22): implicated via orthology, IEA based on Acot1 (Rno)
- acp1 (acid phosphatase 1): implicated via orthology, IEA based on ACP1 (Hsa)
- ada (adenosine deaminase): marker via orthology, IEA based on Ada (Rno)
- adipoqa (adiponectin, C1Q and collagen domain containing, a): marker via orthology, IEA based on Adipoq (Rno) | implicated via orthology, IEA based on ADIPOQ (Hsa)
- adipoqb (adiponectin, C1Q and collagen domain containing, b): implicated via orthology, IEA based on ADIPOQ (Hsa) | marker via orthology, IEA based on Adipoq (Rno)
- ahr1a (aryl hydrocarbon receptor 1a): marker via orthology, IEA based on Ahr (Rno)
- ahr1b (aryl hydrocarbon receptor 1b): marker via orthology, IEA based on Ahr (Rno)
- ahsgb (alpha 2-HS glycoprotein b): marker via orthology, IEA based on AHSG (Hsa)
- apcs (amyloid P component, serum): marker via orthology, IEA based on Crp (Rno)
- apoa1a (apolipoprotein A1a): marker via orthology, IEA based on Apoa1 (Rno) | implicated via orthology, IEA based on APOA1 (Hsa)
- apoa1b (apolipoprotein A1b): marker via orthology, IEA based on Apoa1 (Rno) | implicated via orthology, IEA based on APOA1 (Hsa)
- apoa4a (apolipoprotein A4 a): implicated via orthology, IEA based on APOA4 (Hsa), APOA5 (Hsa) | marker via orthology, IEA based on APOA4 (Hsa)
- apoa4b.1 (apolipoprotein A4 b, tandem duplicate 1): implicated via orthology, IEA based on APOA4 (Hsa), APOA5 (Hsa) | marker via orthology, IEA based on APOA4 (Hsa)
- apoa4b.2 (apolipoprotein A4 b, tandem duplicate 2): marker via orthology, IEA based on APOA4 (Hsa) | implicated via orthology, IEA based on APOA4 (Hsa), APOA5 (Hsa)
- apoa4b.3 (apolipoprotein A4 b, tandem duplicate 3): implicated via orthology, IEA based on APOA4 (Hsa)
- apoba (apolipoprotein Ba): implicated via orthology, IEA based on APOB (Hsa) | marker via orthology, IEA based on Apob (Rno)
- apobb.1 (apolipoprotein Bb, tandem duplicate 1): marker via orthology, IEA based on Apob (Rno) | implicated via orthology, IEA based on APOB (Hsa)
- apobb.2 (apolipoprotein Bb, tandem duplicate 2): marker via orthology, IEA based on Apob (Rno) | implicated via orthology, IEA based on APOB (Hsa)
- apoc1 (apolipoprotein C1): marker via orthology, IEA based on APOC1 (Hsa)
- apoc2 (apolipoprotein C2): marker via orthology, IEA based on APOC2 (Hsa) | implicated, TAS (sd38) PMID:26044956 | implicated via orthology, IEA based on APOC2 (Hsa)
- apoea (apolipoprotein Ea): implicated via orthology, IEA based on Apoe (Rno); IEA based on APOE (Hsa)
- apoeb (apolipoprotein Eb): implicated via orthology, IEA based on Apoe (Rno); IEA based on APOE (Hsa)
- casp3a (caspase 3, apoptosis-related cysteine peptidase a): marker via orthology, IEA based on Casp3 (Rno)
- casp3b (caspase 3, apoptosis-related cysteine peptidase b): marker via orthology, IEA based on Casp3 (Rno)
- ccl38.1 (chemokine (C-C motif) ligand 38, duplicate 1): implicated via orthology, IEA based on CCL2 (Hsa)
- ccl38.6 (chemokine (C-C motif) ligand 38, duplicate 6): implicated via orthology, IEA based on CCL2 (Hsa)
- cd36 (CD36 molecule (CD36 blood group)): implicated via orthology, IEA based on CD36 (Hsa)
- cd40 (CD40 molecule, TNF receptor superfamily member 5): marker via orthology, IEA based on Cd40 (Rno)
- cd40lg (CD40 ligand): marker via orthology, IEA based on CD40LG (Hsa), Cd40lg (Rno)
- cftr (CF transmembrane conductance regulator): implicated via orthology, IEA based on CFTR (Hsa)
- cpb2 (carboxypeptidase B2 (plasma)): marker via orthology, IEA based on CPB2 (Hsa)
- creb3l3a (cAMP responsive element binding protein 3 like 3a): implicated via orthology, IEA based on CREB3L3 (Hsa)
- creb3l3b (cAMP responsive element binding protein 3 like 3b): implicated via orthology, IEA based on CREB3L3 (Hsa)
- crp3 (C-reactive protein 3): marker via orthology, IEA based on Crp (Rno)
- crp4 (C-reactive protein 4): marker via orthology, IEA based on Crp (Rno)
- crp6 (C-reactive protein 6): marker via orthology, IEA based on Crp (Rno)
- crp7 (C-reactive protein 7): marker via orthology, IEA based on Crp (Rno)
- csf1a (colony stimulating factor 1a (macrophage)): marker via orthology, IEA based on Csf1 (Rno)
- csf1b (colony stimulating factor 1b (macrophage)): marker via orthology, IEA based on Csf1 (Rno)
- cxcl8b.3 (C-X-C motif chemokine ligand 8b, tandem duplicate 3): marker via orthology, IEA based on PPBP (Hsa)
- cyp1a (cytochrome P450, family 1, subfamily A): marker via orthology, IEA based on Cyp1a1 (Rno)
- cyp51a1 (cytochrome P450 family 51 subfamily A member 1): marker via orthology, IEA based on Cyp51 (Rno)
- dgat2 (diacylglycerol O-acyltransferase 2): marker via orthology, IEA based on Dgat2 (Rno)
- f3a (coagulation factor III, tissue factor a): marker via orthology, IEA based on F3 (Hsa)
- f3b (coagulation factor III, tissue factor b): marker via orthology, IEA based on F3 (Hsa)
- f7 (coagulation factor VII): marker via orthology, IEA based on F7 (Hsa), F7 (Rno)
- f7i (coagulation factor VIIi): marker via orthology, IEA based on F7 (Hsa), F7 (Rno)
- fabp2 (fatty acid binding protein 2, intestinal): implicated via orthology, IEA based on FABP2 (Hsa)
- fasn (fatty acid synthase): marker via orthology, IEA based on Fasn (Rno)
- fgf2 (fibroblast growth factor 2): marker via orthology, IEA based on FGF2 (Hsa)
- g6pd (glucose-6-phosphate dehydrogenase): marker via orthology, IEA based on G6pd (Rno)
- gckr (glucokinase regulator): implicated via orthology, IEA based on GCKR (Hsa)
- gfpt1 (glutamine--fructose-6-phosphate transaminase 1): implicated via orthology, IEA based on GFPT1 (Hsa) | marker via orthology, IEA based on Gfpt1 (Rno)
- gnb3a (G protein subunit beta 3a): implicated via orthology, IEA based on GNB3 (Hsa)
- gnb3b (G protein subunit beta 3b): implicated via orthology, IEA based on GNB3 (Hsa)
- gpx3 (glutathione peroxidase 3): implicated via orthology, IEA based on GPX3 (Hsa)
- gsr (glutathione-disulfide reductase): implicated via orthology, IEA based on Gsr (Rno)
- hmbsa (hydroxymethylbilane synthase a): marker via orthology, IEA based on HMBS (Hsa)
- hmbsb (hydroxymethylbilane synthase, b): marker via orthology, IEA based on HMBS (Hsa)
- hmgcra (3-hydroxy-3-methylglutaryl-CoA reductase a): marker via orthology, IEA based on Hmgcr (Rno) | implicated via orthology, IEA based on HMGCR (Hsa), Hmgcr (Rno)
- hmgcrb (3-hydroxy-3-methylglutaryl-CoA reductase b): marker via orthology, IEA based on Hmgcr (Rno) | implicated via orthology, IEA based on HMGCR (Hsa), Hmgcr (Rno)
- hnf1a (HNF1 homeobox a): implicated via orthology, IEA based on HNF1A (Hsa)
- hnf4a (hepatocyte nuclear factor 4, alpha): implicated via orthology, IEA based on HNF4A (Hsa)
- hp (haptoglobin): marker via orthology, IEA based on HP (Hsa)
- hsd11b1la (hydroxysteroid 11-beta dehydrogenase 1 like a): marker via orthology, IEA based on Hsd11b1 (Rno)
- hspd1 (heat shock protein family D (Hsp60) member 1): implicated via orthology, IEA based on HSPD1 (Hsa)
- il1b (interleukin 1, beta): marker via orthology, IEA based on IL1B (Hsa)
- il6st (interleukin 6 cytokine family signal transduce): implicated via orthology, IEA based on Il6st (Rno)
- irf9 (interferon regulatory factor 9): marker via orthology, IEA based on Irf9 (Rno)
- itgam.2 (integrin, alpha M (complement component 3 receptor 3 subunit), tandem duplicate 2): marker via orthology, IEA based on ITGAM (Hsa)
- itih3b.1 (inter-alpha-trypsin inhibitor heavy chain 3b, tandem duplicate 1): implicated via orthology, IEA based on ITIH4 (Hsa)
- itih3b.2 (inter-alpha-trypsin inhibitor heavy chain 3b, tandem duplicate 2): implicated via orthology, IEA based on ITIH4 (Hsa)
- kl (klotho): implicated via orthology, IEA based on Kl (Rno)
- lamc1 (laminin subunit gamma 1): implicated via orthology, IEA based on LAMC1 (Hsa)
- lcat (lecithin-cholesterol acyltransferase): implicated via orthology, IEA based on Lcat (Rno)
- ldlra (low density lipoprotein receptor a): implicated via orthology, IEA based on Ldlr (Rno) | marker via orthology, IEA based on LDLR (Hsa), Ldlr (Rno)
- ldlrap1a (low density lipoprotein receptor adaptor protein 1a): implicated via orthology, IEA based on LDLRAP1 (Hsa)
- ldlrap1b (low density lipoprotein receptor adaptor protein 1b): implicated via orthology, IEA based on LDLRAP1 (Hsa)
- ldlrb (low density lipoprotein receptor b): implicated via orthology, IEA based on Ldlr (Rno) | marker via orthology, IEA based on LDLR (Hsa), Ldlr (Rno)
- lepa (leptin a): implicated via orthology, IEA based on Lep (Rno)
- lepr (leptin receptor): implicated via orthology, IEA based on Lepr (Rno)
- lipca (lipase C, hepatic type a): marker via orthology, IEA based on LIPC (Hsa) | implicated via orthology, IEA based on LIPC (Hsa), Lipc (Rno)
- lipea (lipase E, hormone sensitive type a): implicated via orthology, IEA based on Lipe (Rno)
- lipeb (lipase E, hormone sensitive type b): implicated via orthology, IEA based on Lipe (Rno)
- lipia (lipase Ia): implicated via orthology, IEA based on LIPI (Hsa)
- lipib (lipase Ib): implicated via orthology, IEA based on LIPI (Hsa)
- lpla (lipoprotein lipase a): implicated via orthology, IEA based on LPL (Hsa); IEA based on LPL (Hsa), Lpl (Rno)
- lta (lymphotoxin alpha (TNF superfamily, member 1)): implicated via orthology, IEA based on LTA (Hsa)
- mif (macrophage migration inhibitory factor): marker via orthology, IEA based on Mif (Rno)
- mlycd (malonyl-CoA decarboxylase): marker via orthology, IEA based on Mlycd (Rno)
- mmp9 (matrix metallopeptidase 9): marker via orthology, IEA based on MMP9 (Hsa)
- mtor (mechanistic target of rapamycin kinase): implicated via orthology, IEA based on Mtor (Rno)
- mttp (microsomal triglyceride transfer protein): marker via orthology, IEA based on Mttp (Rno)
- ndufb6 (NADH:ubiquinone oxidoreductase subunit B): marker via orthology, IEA based on Ndufb6 (Rno)
- npy (neuropeptide Y): implicated via orthology, IEA based on NPY (Hsa)
- nr4a1 (nuclear receptor subfamily 4, group A, member 1): implicated via orthology, IEA based on Nr4a1 (Rno)
- ntd5 (ntl-dependent gene 5): marker via orthology, IEA based on APOH (Hsa)
- opcml (opioid binding protein/cell adhesion molecule-like): implicated via orthology, IEA based on NTM (Hsa)
- pappaa (pregnancy-associated plasma protein A, pappalysin 1a): marker via orthology, IEA based on PAPPA (Hsa)
- pappab (pregnancy-associated plasma protein A, pappalysin 1b): marker via orthology, IEA based on PAPPA (Hsa)
- pde5ab (phosphodiesterase 5A, cGMP-specific, b): implicated via orthology, IEA based on Pde5a (Rno)
- pklr (pyruvate kinase L/R): marker via orthology, IEA based on Pklr (Rno)
- pon1 (paraoxonase 1): implicated via orthology, IEA based on PON1 (Hsa), Pon1 (Rno) | marker via orthology, IEA based on Pon1 (Rno)
- pon2 (paraoxonase 2): implicated via orthology, IEA based on Pon1 (Rno)
- ppargc1a (peroxisome proliferator-activated receptor gamma, coactivator 1 alpha): marker via orthology, IEA based on Ppargc1a (Rno)
- ppargc1b (peroxisome proliferator-activated receptor gamma, coactivator 1 beta): marker via orthology, IEA based on Ppargc1b (Rno)
- rbp4 (retinol binding protein 4, plasma): marker via orthology, IEA based on RBP4 (Hsa)
- rgn (regucalcin): implicated via orthology, IEA based on Rgn (Rno)
- rps12 (ribosomal protein S12): marker via orthology, IEA based on Rps12 (Rno)
- scap (SREBF chaperone): marker via orthology, IEA based on Scap (Rno)
- scd (stearoyl-CoA desaturase (delta-9-desaturase)): marker via orthology, IEA based on Scd (Rno)
- scdb (stearoyl-CoA desaturase b): marker via orthology, IEA based on Scd (Rno)
- serpinc1 (serpin peptidase inhibitor, clade C (antithrombin), member 1): marker via orthology, IEA based on Serpinc1 (Rno)
- serpinf2a (serpin peptidase inhibitor, clade F (alpha-2 antiplasmin, pigment epithelium derived factor), member 2a): marker via orthology, IEA based on SERPINF2 (Hsa)
- serpinf2b (serpin peptidase inhibitor, clade F (alpha-2 antiplasmin, pigment epithelium derived factor), member 2b): marker via orthology, IEA based on SERPINF2 (Hsa), Serpinf2 (Rno)
- slc27a1a (solute carrier family 27 member 1a): marker via orthology, IEA based on Slc27a1 (Rno)
- slc27a1b (solute carrier family 27 member 1b): marker via orthology, IEA based on Slc27a1 (Rno)
- smarcd1 (SWI/SNF related BAF chromatin remodeling complex subunit D1): marker via orthology, IEA based on Smarcd1 (Rno)
- sod2 (superoxide dismutase 2, mitochondrial): implicated via orthology, IEA based on SOD2 (Hsa)
- sod3a (superoxide dismutase 3, extracellular a): implicated via orthology, IEA based on SOD3 (Hsa)
- sod3b (superoxide dismutase 3, extracellular b): implicated via orthology, IEA based on SOD3 (Hsa)
- srebf1 (sterol regulatory element binding transcription factor 1): marker via orthology, IEA based on Srebf1 (Rno)
- srebf2 (sterol regulatory element binding transcription factor 2): implicated via orthology, IEA based on SREBF2 (Hsa) | marker via orthology, IEA based on SREBF2 (Hsa), Srebf2 (Rno)
- tfpia (tissue factor pathway inhibitor a): marker via orthology, IEA based on TFPI (Hsa)
- tgfb1a (transforming growth factor, beta 1a): implicated via orthology, IEA based on Tgfb1 (Rno)
- tlr2 (toll-like receptor 2): marker via orthology, IEA based on TLR2 (Hsa)
- tlr4ba (toll-like receptor 4b, duplicate a): marker via orthology, IEA based on TLR4 (Hsa)
- tnfa (tumor necrosis factor a (TNF superfamily, member 2)): implicated via orthology, IEA based on LTA (Hsa)
- tnfb (tumor necrosis factor b (TNF superfamily, member 2)): implicated via orthology, IEA based on LTA (Hsa)
- trib1 (tribbles pseudokinase 1): implicated via orthology, IEA based on TRIB1 (Hsa)
- trpm1a (transient receptor potential cation channel, subfamily M, member 1a): implicated via orthology, IEA based on TRPM1 (Hsa)
- trpm1b (transient receptor potential cation channel, subfamily M, member 1b): implicated via orthology, IEA based on TRPM1 (Hsa)
- txnipa (thioredoxin interacting protein a): implicated via orthology, IEA based on TXNIP (Hsa)
- txnipb (thioredoxin interacting protein b): implicated via orthology, IEA based on TXNIP (Hsa)
- vcam1b (vascular cell adhesion molecule 1b): marker via orthology, IEA based on Vcam1 (Rno)
- vegfaa (vascular endothelial growth factor Aa): marker via orthology, IEA based on VEGFA (Hsa)
- vegfab (vascular endothelial growth factor Ab): marker via orthology, IEA based on VEGFA (Hsa)
- vldlr (very low density lipoprotein receptor): marker via orthology, IEA based on Vldlr (Rno)
- xbp1 (X-box binding protein 1): marker via orthology, IEA based on Xbp1 (Rno)

Further genes annotated to more specific terms (23):
- abcg5 (ATP binding cassette subfamily G member 5)
- add1 (adducin 1 (alpha))
- adrb2a (adrenoceptor beta 2, surface a)
- adrb2b (adrenoceptor beta 2, surface b)
- alpl (alkaline phosphatase, biomineralization associated)
- cetp (cholesteryl ester transfer protein, plasma)
- ephx2 (epoxide hydrolase 2, cytoplasmic)
- ghra (growth hormone receptor a)
- ghrb (growth hormone receptor b)
- lmf1 (lipase maturation factor 1)
- pcsk9 (proprotein convertase subtilisin/kexin type 9)
- phka1a (phosphorylase kinase, alpha 1a (muscle))
- phka1b (phosphorylase kinase, alpha 1b (muscle))
- phka2 (phosphorylase kinase, alpha 2 (liver))
- phkb (phosphorylase kinase, beta)
- phkg2 (phosphorylase kinase, gamma 2 (testis))
- ppp1r17 (protein phosphatase 1 regulatory subunit 17)
- serpine1 (serpin peptidase inhibitor, clade E (nexin, plasminogen activator inhibitor type 1), member 1)
- thbd (thrombomodulin)
- tnfrsf1b (tumor necrosis factor receptor superfamily, member 1B)
- usf1 (upstream transcription factor 1)
- vwf (von Willebrand factor)
- zgc:172295 (zgc:172295)
